Organism: Rattus norvegicus
Source: Rat Genome Database disease ontology annotations
Evidence codes: ISO sequence orthology

Genes annotated directly (2):
- Aldh3a2 (aldehyde dehydrogenase 3 family, member A2): ISO from OMIM; ISO from ClinVar PMID:10384396; ISO from CTD PMID:16837225
- Krt14 (keratin 14): ISO from ClinVar PMID:10971341

Disease: Sjogren-Larsson syndrome
A syndrome that is characterized by ichthyosis, mental retardation, spastic paraparesis, macular dystrophy, and leukoencephalopathy, and has material basis in autosomal recessive inheritance of homozygous or compound heterozygous mutation in the aldehyde dehydrogenase 3 family member A2 (ALDH3A2) gene, which encodes fatty aldehyde dehydrogenase, on chromosome 17p11.
Identifier: DOID:14501
Synonyms: ALDH3A2-RELATED CONDITION; ALDH3A2-RELATED DISORDERS; congenital icthyosis, mental retardation, spasticity syndrome; FALDH deficiency; fatty acid alcohol oxidoreductase deficiency; Fatty Alcohol:NAD+ Oxidoreductase Deficiency
Parent terms: is a autosomal recessive disease; is a ichthyosis; is a syndrome; is a Genetic Skin Diseases; is a lipid storage disease
